Cell type: Dendritic cell, Uterus, Cervical cancer
Species: Homo sapiens
Database: CellMarker 2.0
Cell Ontology: CL:0000451
Papers: Accumulation of dysfunctional tumor-infiltrating PD-1+ DCs links PD-1/PD-L1 blockade immunotherapeutic response in cervical cancer. Oncoimmunology 2022 (PMID 35154907)
Tissue: Uterus
Condition: Cervical cancer

Marker genes (5):
- CD3: experiment (PMID 35154907)
- CD14 (CD14 molecule): experiment (PMID 35154907)
- FCGR3A (Fc gamma receptor IIIa): reported as CD16; experiment (PMID 35154907)
- CD19 (CD19 molecule): experiment (PMID 35154907)
- NCAM1 (neural cell adhesion molecule 1): reported as CD56; experiment (PMID 35154907)
